Organism: Danio rerio
Source: Alliance of Genome Resources disease annotations
Evidence codes: IEA electronic annotation

Associated genes (1):
- inpp5e (inositol polyphosphate-5-phosphatase E): implicated via orthology, IEA based on INPP5E (Hsa)

Disease: Joubert syndrome 1
A Joubert syndrome that has material basis in homozygous mutation in the INPP5E gene on chromosome 9q34.
Identifier: DOID:0110980
Synonyms: agenesis of cerebellar vermis; cerebellar vermis agenesis; Cerebello-Oculo-Renal Syndrome; Cerebellooculorenal syndrome 1; Cerebelloparenchymal disorder 4; cerebelloparenchymal disorder IV
Parent terms: is a Joubert syndrome; is a cystic kidney disease; is a Eye Abnormalities
